G protein-coupled receptor dimeric complex
Homo sapiens, miEAA, miRPathDB GO Cellular component mature

microRNAs (1):
- hsa-miR-124-3p
